# PMC6085667 F6

Organism: Homo sapiens
Source: Enrichr library PFOCR Pathways 2023
Set type: genes read from a pathway figure of a published paper
Resource: https://pfocr.wikipathways.org/

Genes (60):
EGF, HSP90AA1, MMP1, TNF, ACACA, TP53, NOS3, COL1A1, EGFR, CHEK1, NOS2, IL1B, MMP3, RXRB, PPARG, CCNA2, MET, VCAM1, IFNG, CDKN2A, AKT1, NR1H3, MTOR, GSK3B, CDKN1A,
IFNA1, CD40, ADRA1A, PTGS2, TLR7, CCL12, CALM1, COL3A1, ADRB1, BCL2, PTGER3, MMP1A, FASN, IL2, PIM1, SRC, CCL2, RHOA, CDCA2, CDK2, LPL, HGF, PLAU, MAPK14, KDR,
PTPN11, PLA2G4A, SELE, JUN, IL6, VEGFA, PIK3CG, ADRB2, RELA, MAPK1

Study: PMC6085667
